Curated Gene Ontology annotations of one organism
Evidence codes: EXP inferred from experiment

extracellular region (cellular component, GO:0005576)
- P0DP98 (Mu-theraphotoxin-Se1a): located in, EXP PMID:25754331

Organism: Selenocosmia effera
